phosphatidylinositol-345-trisphosphate binding
Mus musculus, miEAA, miRPathDB GO Molecular function mature

microRNAs (3):
- mmu-miR-206-3p
- mmu-miR-222-3p
- mmu-miR-1a-3p
